GO term: DNA strand elongation involved in mitotic DNA replication
Species: Canis lupus familiaris
Database: Gene Ontology annotations
Description: Any DNA strand elongation involved in mitotic cell cycle DNA replication.
Identifier: GO:1902983
Synonyms: DNA strand elongation involved in mitotic cell cycle DNA replication
Parent terms: is a DNA strand elongation involved in nuclear cell cycle DNA replication; is a mitotic cell cycle process; part of mitotic DNA replication
Aspect: biological process
Evidence codes: IBA biological aspect of ancestor; IEA electronic annotation

Genes annotated directly (2):
- A0A8I3S3G2: involved in, IBA; IEA
- GINS1 (GINS complex subunit 1): involved in, IBA; IEA
